Petaurista nobilis: curated Gene Ontology annotations
Source: UniProt-GOA
Evidence codes: ISS sequence or structural similarity

mitochondrial inner membrane (cellular component, GO:0005743)
- MT-CYB (Cytochrome b): located in, ISS
